Marek's disease herpesvirus (strain RB-1b): curated Gene Ontology annotations
Source: UniProt-GOA
Evidence codes: IPI physical interaction

protein binding (molecular function, GO:0005515)
- gH (Envelope glycoprotein H): enables, IPI with UniProtKB:P18538 PMID:23405092
- gB (Envelope glycoprotein B): enables, IPI with UniProtKB:P36336 PMID:23405092
